Organism: Homo sapiens
Source: Harmonizome dataset GeneRIF Biological Term Annotations
Set type: biological term
Association: gene-biological term associations from literature-supported statements describing functions of genes
Measurement: association by literature curation

Genes (8):
AHR, CYP1A1, ERCC4, HRAS, HSPA1A, MGMT, TP53, XRCC1

Gene list: oven
